Organism: Pogona vitticeps
Source: singleCellBase
Tissue: Claustrum

Markers, PMID 32051589 (1):
Snap25

Cell type: Neuronal cells, Claustrum
Subtypes: Pan-neuronal cells
Papers: A claustrum in reptiles and its role in slow-wave sleep
